GO term: establishment or maintenance of apical/basal cell polarity
Species: Macaca mulatta
Database: Gene Ontology annotations
Description: Any cellular process that results in the specification, formation or maintenance polarization of a cell's architecture along its apical/basal axis so that the apical and basal regions of the cell have different membrane, extracellular matrix and sub-membrane cellular components.
Identifier: GO:0035088
Parent terms: is a establishment or maintenance of bipolar cell polarity
Child terms with annotated genes: establishment of apical/basal cell polarity (11); maintenance of apical/basal cell polarity (3); establishment or maintenance of epithelial cell apical/basal polarity (25)
Aspect: biological process
Evidence codes: IBA biological aspect of ancestor

Genes annotated directly (1):
- OOEP (oocyte expressed protein): involved in, IBA

Further genes annotated to more specific terms (26):
PARD3B, MSN, CRB2, DLG1, A0A1D5QGH4, OPHN1, CRB1, PALS1, RHOA, FSCN1, LRRC7, CAMSAP3, DLG3, MTCL1, SYNE4, CDC42, NHERF1, JAG2, PARD6A, DLG2, MARK2, WDR1, MYO9A, PARD3, PRKCI,
SH3BP1
